Organism: Aspergillus nidulans FGSC A4
Source: Gene Ontology annotations
Aspect: biological process
Evidence codes: IEA electronic annotation

Genes annotated directly (1):
- ANIA_10762 (DNA-directed DNA polymerase alpha catalytic subunit POL1): involved in, IEA

Further genes annotated to more specific terms (3):
ANIA_08009, thiA, ANIA_10472

GO term: thiamine metabolic process
The chemical reactions and pathways involving thiamine (vitamin B1), a water soluble vitamin present in fresh vegetables and meats, especially liver.
Identifier: GO:0006772
Synonyms: thiamin metabolic process; thiamin metabolism; thiamine metabolism; vitamin B1 metabolic process; vitamin B1 metabolism
Parent terms: is a primary alcohol metabolic process; is a thiamine-containing compound metabolic process
Child terms with annotated genes: thiamine biosynthetic process (4)
